Organism: Homo sapiens
Source: ChEA3 tissue library, retina
Content: genes co-expressed with the factor in samples of this tissue

Co-expressed genes (300):
TTC14, TIA1, UHRF2, ARGLU1, CCDC14, RBM5, PNISR, VASH2, CLK1, DMTF1, MTERF2, MEX3A, AIF1L, MYB, LRRN3, ZNF84, TMTC2, LRRTM2, TMEM218, HNRNPDL, SOX2, C2CD5, ANAPC4, PCGF3, HNRNPH1,
WDR19, NWD2, HECTD2, WDR48, SF3B1, ZNF248, ZNF117, CREBZF, SFPQ, SORCS1, HMGB1, NES, STMN1, FNBP1L, LUC7L3, ZNF662, PLPPR1, SUPT20H, MAB21L1, SRSF11, KIAA0408, RBM4B, CCDC34, GTF2IP1, ZSCAN9,
ASCL1, CYP4F25P, TRMT13, FUBP1, PTPRD, PAX6, NKTR, ZFP62, ERV3-1, NCAM1, MAP3K7, SENP7, PCDHB15, MARCKS, SOX4, PTMA, RBM17, PTPRO, RIMKLB, CUX2, EZH2, PDE7A, HNRNPK, EIF4G2, TFDP2,
TRIM67, ANKRD10, TSTD2, TARDBP, FAM76B, ZNF22, RNPC3, TRIM24, NSD3, CXXC4, SREK1, GRIP1, SRSF5, TMTC4, SCN3A, MAPK8, PTPRZ1, SLC25A27, HNRNPA1, H3-3A, SLC25A36, NAA16, BACH2, RBPJ, CNOT6,
CPAP, RPS3A, AGAP4, POGZ, POU3F2, SNRPGP10, CCDC88A, U2SURP, PPWD1, ZC2HC1A, ZNF3, TRA2A, CGGBP1, DTX4, STON1, RBM8A, HNRNPA1L2, AP002530.2, PURG, TRIM45, ARHGAP21, PRP4K, ADGRA3, NREP, DDX39B,
TRIM71, SESTD1, CCNT2, KIDINS220, NBPF12, METTL3, MTERF4, MED23, RIMS3, LGR4, ZNF251, ARK2C, SMARCAD1, MOB3B, SRSF7, ZNF202, GPM6A, ZNF140, GLI3, ADGRL2, MBTD1, ZNF311, HNRNPA2B1, CNR1, RBM25,
LUC7L, PHC1, PRPF39, OGA, SPIN1, UBXN7, ATAT1, KLHL7, TNKS, HNRNPR, NXF2B, NEK3, MAGI1, CELF2, SEMA6A, HNRNPA3, KMT5B, SRSF3, GRIA2, DPY19L2, CCDC39, CCNL2, LMNB1, PKIA, ZNF704,
HNRNPA0, ZNF711, MED28, NHLRC3, DHX9, KLF12, DENND11, WASF1, NR2E1, AHSA2P, DCTN4, GTF2IP4, NSUN6, NSG2, ZC3H11A, CEP170, MSANTD2, ZRANB2, RNF144A, AADAT, ZBED5, HDAC2, HP1BP3, LSM11, ARHGEF26,
FNBP4, BNIP3P9, ZKSCAN7, MAT2A, ZSWIM5, HEYL, MYEF2, DYNC1I2, FOXN4, C9orf72, ADAM1A, EPC2, PLXNC1, BHLHE22, MTF2, RSRC2, ZFC3H1, MARCKSL1, ZIC3, TCERG1, PNN, C14orf39, ZMAT1, CCT6A3P, DDX17,
RP11-798K23.5, BCHE, CELF1, C2orf68, SULT1C4, MRPL9P1, TCP11X2, PCDH19, ADAMTS18, NEUROG2, SH3YL1, ING3, FAM13B, FYN, CLK2, TOX, NFYB, CGN, SCN2A, SLC7A3, CREB1, MAML1, RCBTB2, ZFTA, ZBTB26,
CCNA1, GABPB1, EML4, THOC1, CLK4, PTF1A, CRACD, SLC4A8, PPIEL, TDG, FUT9, DACH1, MARCHF6, RPL22, ZNF738, ZIC2, STAG3, CPNE4, AASDHPPT, DHX15, PBRM1, CEP41, CPSF6, C8orf44, RAF1,
CBX3, CPSF7, RBM6, ZSCAN26, SUPT7L, RP11-480N24.4, FAM184B, LMBR1L, CCDC112, DAPK1, PUM2, GNG2, BEND7, SEPHS1, STOX2, RP11-248C1.3, NR2C1, VANGL2, EPC1, LRRCC1, WDR27, RP11-488L18.6, UBR5, KIT, KLRA1P

Transcription factor: ZNF300 (zinc finger protein 300)
